Organism: Homo sapiens
Source: LncTarD

Positively regulated targets (1):
- PRDM16 (PR/SET domain 16): Prostate cancer, ceRNA(miR-96), cell proliferation(-); PMID 32153626

Regulator (lncRNA or gene): ADAMTS9-AS1 (ADAMTS9 antisense RNA 1)
